Organism: Homo sapiens
Source: DSigDB
Evidence: ChEMBL activity

Targets (24):
- ALOX15B (arachidonate 15-lipoxygenase type B): Potency 501.2 nM; Potency 631.0 nM
- KDM4E (lysine demethylase 4E): Potency 6309.6 nM; Potency 1258.9 nM; Potency 398.1 nM
- PKM (pyruvate kinase M1/2): Potency 6309.6 nM; Potency 5798.8 nM; Potency 10000.0 nM
- CYP3A4 (cytochrome P450 family 3 subfamily A member 4): Potency 3981.1 nM; Potency 25118.9 nM
- KDM4A (lysine demethylase 4A): Potency 8912.5 nM
- ALDH1A1 (aldehyde dehydrogenase 1 family member A1): Potency 125.9 nM; Potency 446.7 nM; Potency 223.9 nM
- MPI (mannose phosphate isomerase): IC50 190.0 nM
- CYP2D6 (cytochrome P450 family 2 subfamily D member 6 (gene/pseudogene)): Potency 1000.0 nM; Potency 10000.0 nM
- MPHOSPH8 (M-phase phosphoprotein 8): Potency 5011.9 nM; Potency 2993.5 nM
- BAZ2B (bromodomain adjacent to zinc finger domain 2B): Potency 1412.5 nM
- HPGD (15-hydroxyprostaglandin dehydrogenase): Potency 707.9 nM; Potency 354.8 nM; Potency 631.0 nM
- GBA1 (glucosylceramidase beta 1): Potency 22387.2 nM
- ALOX12 (arachidonate 12-lipoxygenase, 12S type): Potency 3162.3 nM; Potency 2511.9 nM
- ALOX15 (arachidonate 15-lipoxygenase): Potency 63.1 nM; Potency 398.1 nM
- POLB (DNA polymerase beta): Potency 3162.3 nM
- HSD17B10 (hydroxysteroid 17-beta dehydrogenase 10): Potency 316.2 nM; Potency 2511.9 nM; Potency 794.3 nM; Potency 3162.3 nM
- CYP2C9 (cytochrome P450 family 2 subfamily C member 9): Potency 79.4 nM; Potency 1000.0 nM
- KAT2A (lysine acetyltransferase 2A): Potency 398.1 nM; Potency 251.2 nM; Potency 794.3 nM; Potency 354.8 nM
- GLA (galactosidase alpha): Potency 25118.9 nM
- CYP2C19 (cytochrome P450 family 2 subfamily C member 19): Potency 125.9 nM; Potency 1584.9 nM
- PHOSPHO1 (phosphoethanolamine/phosphocholine phosphatase 1): IC50 111.0 nM
- EHMT2 (euchromatic histone lysine methyltransferase 2): Potency 70.8 nM; Potency 501.2 nM; Potency 1412.5 nM
- PMM2 (phosphomannomutase 2): IC50 672.0 nM
- CBX1 (chromobox 1): Potency 25118.9 nM

Compound: ebselen
